# actin filament branching

Organism: Aspergillus nidulans FGSC A4
Source: Gene Ontology annotations
Aspect: biological process
Evidence codes: IEA electronic annotation

The formation of daughter actin filament branches at an angle on the sides of preexisting mother filaments.

Genes annotated directly (1):
- ANIA_11104 (WASP family protein): involved in, IEA

Identifier: GO:0090135
Parent terms: is a actin filament organization
